Gene class: Primary cilium transition zone (subcellular location)
Species: Homo sapiens
Database: Human Protein Atlas

Genes (96):
- ABRAXAS2 (abraxas 2, BRISC complex subunit)
- ACLY (ATP citrate lyase)
- ACTN1 (actinin alpha 1)
- ACTN2 (actinin alpha 2)
- ACTN3 (actinin alpha 3)
- ACTN4 (actinin alpha 4)
- ADCY3 (adenylate cyclase 3)
- ADH1A (alcohol dehydrogenase 1A (class I), alpha polypeptide)
- ADH1B (alcohol dehydrogenase 1B (class I), beta polypeptide)
- ADH1C (alcohol dehydrogenase 1C (class I), gamma polypeptide)
- ANKRD13A (ankyrin repeat domain 13A)
- ANKRD35 (ankyrin repeat domain 35)
- ARL13B (ARF like GTPase 13B)
- ATG5 (autophagy related 5)
- AXIN1 (axin 1)
- BBS2 (Bardet-Biedl syndrome 2)
- BBS9 (Bardet-Biedl syndrome 9)
- BMP2 (bone morphogenetic protein 2)
- C21orf58 (chromosome 21 open reading frame 58)
- C7orf57 (chromosome 7 open reading frame 57)
- CAMK2A (calcium/calmodulin dependent protein kinase II alpha)
- CAMK2B (calcium/calmodulin dependent protein kinase II beta)
- CAMK2D (calcium/calmodulin dependent protein kinase II delta)
- CAMK2G (calcium/calmodulin dependent protein kinase II gamma)
- CDKN1B (cyclin dependent kinase inhibitor 1B)
- CDKN2A (cyclin dependent kinase inhibitor 2A)
- CDKN2B (cyclin dependent kinase inhibitor 2B)
- CEP164 (centrosomal protein 164)
- CEP83 (centrosomal protein 83)
- CFAP298 (cilia and flagella associated protein 298)
- CFAP410 (cilia and flagella associated protein 410)
- CHRNA3 (cholinergic receptor nicotinic alpha 3 subunit)
- CIB2 (calcium and integrin binding family member 2)
- CREB3 (cAMP responsive element binding protein 3)
- CROCC (ciliary rootlet coiled-coil, rootletin)
- CYLD (CYLD lysine 63 deubiquitinase)
- DNAL4 (dynein axonemal light chain 4)
- DRC1 (dynein regulatory complex subunit 1)
- DRC2 (dynein regulatory complex subunit 2)
- EHD1 (EH domain containing 1)
- EHD2 (EH domain containing 2)
- EHD3 (EH domain containing 3)
- EHD4 (EH domain containing 4)
- ENSG00000265118
- EVI2A (ecotropic viral integration site 2A)
- GPR161 (G protein-coupled receptor 161)
- GPRC5C (G protein-coupled receptor class C group 5 member C)
- GRIN2B (glutamate ionotropic receptor NMDA type subunit 2B)
- GSTM1 (glutathione S-transferase mu 1)
- GSTM2 (glutathione S-transferase mu 2)
- GSTM3 (glutathione S-transferase mu 3)
- GSTM5 (glutathione S-transferase mu 5)
- HSD3B1 (hydroxy-delta-5-steroid dehydrogenase, 3 beta- and steroid delta-isomerase 1)
- HSD3B2 (hydroxy-delta-5-steroid dehydrogenase, 3 beta- and steroid delta-isomerase 2)
- IFT122 (intraflagellar transport 122)
- IFT54 (intraflagellar transport 54)
- IFT57 (intraflagellar transport 57)
- INSR (insulin receptor)
- KCNF1 (potassium voltage-gated channel modifier subfamily F member 1)
- LAS1L (LAS1 like ribosome biogenesis factor)
- LGR5 (leucine rich repeat containing G protein-coupled receptor 5)
- LZTFL1 (leucine zipper transcription factor like 1)
- MAP9 (microtubule associated protein 9)
- MRGPRF (MAS related GPR family member F)
- MVB12B (multivesicular body subunit 12B)
- NEFH (neurofilament heavy chain)
- PJA2 (praja ring finger ubiquitin ligase 2)
- PRKAB1 (protein kinase AMP-activated non-catalytic subunit beta 1)
- PTPN13 (protein tyrosine phosphatase non-receptor type 13)
- RAB7A (RAB7A, member RAS oncogene family)
- RB1 (RB transcriptional corepressor 1)
- ROPN1L (rhophilin associated tail protein 1 like)
- SCNN1G (sodium channel epithelial 1 subunit gamma)
- SEMA4D (semaphorin 4D)
- SH3PXD2A (SH3 and PX domains 2A)
- SMAD2 (SMAD family member 2)
- SMAD3 (SMAD family member 3)
- SNTB2 (syntrophin beta 2)
- SPATA7 (spermatogenesis associated 7)
- SPHK1 (sphingosine kinase 1)
- TAF1A (TATA-box binding protein associated factor, RNA polymerase I subunit A)
- TCTN2 (tectonic family member 2)
- TMEM237 (transmembrane protein 237)
- TRIM46 (tripartite motif containing 46)
- TSC1 (TSC complex subunit 1)
- TTBK2 (tau tubulin kinase 2)
- TTC23 (tetratricopeptide repeat domain 23)
- TUBGCP5 (tubulin gamma complex component 5)
- TULP3 (TUB like protein 3)
- UBE2L3 (ubiquitin conjugating enzyme E2 L3)
- UBE2L5 (ubiquitin conjugating enzyme E2 L5)
- UGGT1 (UDP-glucose glycoprotein glucosyltransferase 1)
- ULK4 (unc-51 like kinase 4)
- VCP (valosin containing protein)
- WDR49 (WD repeat domain 49)
- ZNRF1 (zinc and ring finger 1)
